GO term: Spemann organizer formation
Species: Macaca mulatta
Database: Gene Ontology annotations
Description: Formation of the specialized region on the dorsalmost side of the embryo that acts as the main signaling center establishing the vertebrate body plan.
Identifier: GO:0060061
Synonyms: Spemann's organizer formation; Spemann-Mangold organizer formation
Parent terms: is a anatomical structure formation involved in morphogenesis; part of developmental induction
Aspect: biological process
Evidence codes: IBA biological aspect of ancestor; IEA electronic annotation

Genes annotated directly (3):
- C11H12orf43 (chromosome 11 C12orf43 homolog): involved in, IBA
- FZD5 (frizzled class receptor 5): involved in, IEA
- WNT1 (Wnt family member 1): involved in, IEA
